amyotrophic lateral sclerosis type 23
Mus musculus, Alliance of Genome Resources disease annotations

An amyotrophic lateral sclerosis that has material basis in heterozygous mutation in the ANXA11 gene on chromosome 10q22.

Identifier: DOID:0080225
Synonyms: ALS23; amyotrophic lateral sclerosis 23
Parent terms: is a amyotrophic lateral sclerosis
Evidence codes: IEA electronic annotation; TAS traceable author statement

Associated genes (2):
- Anxa11 (annexin A11): implicated, TAS (Anxa11<em1Lcu>) PMID:39755715 | implicated via orthology, IEA based on ANXA11 (Hsa), AnxB11 (Dme)
- Anxa7 (annexin A7): implicated via orthology, IEA based on AnxB11 (Dme)
